Factor: velo (veloren)
Species: Drosophila melanogaster
Database: ChIP-Atlas target genes
Method: ChIP-seq peaks within 1 kb of the transcription start site, averaged over public experiments; at most 1,000 genes are listed

Genes ranked by mean peak score (1000):
ORY, CG12581, TM4SF, Hsp70Ba, alpha-Man-IIb, CG17698, Pde8, elB, Hsp70Bc, dgt1, sgll, CG2993, Hsp70Bbb, Pp1-Y1, Abd-B, pxb, CG43711, wdb, CG13917, shot, Hsp70Bb, CG14448, Reg-2, JYalpha, Msp300,
NSD, BOD1, mtSSB, ttk, mura, GstE12, Dfd, IP3K1, noc, ap, Zaf1, CG14711, CG42395, pum, Reg-5, Hsp70Ab, Hsp70Aa, fz, Hnf4, CG12290, Syp, Glyp, ptc, Mrp4, CG33523,
yuri, Moe, wg, mthl5, Rgl, CG15083, ftz-f1, dco, apt, fng, eyg, Adk3, CG14253, disco-r, AOX1, srp, wrd, tou, Glut4EF, CG17834, CG1146, InR, CG4733, Tdg, Pur-alpha,
CG13896, bark, nub, Spn42Da, Ugt302C1, Ubi-p63E, CG4267, ps, CG11360, CG4619, Atpalpha, Datp, glob1, CG46305, CG43200, CG43178, CG43172, CG43171, smp-30, jvl, aralar1, Maf1, mtd, lola, Jupiter,
CG10433, mdy, ush, COX7AL2, pes, Ntan1, lilli, NTPase, CG17544, pHCl-1, gem, CG46319, Svil, Hers, sqz, galectin, cpo, Mob2, RpL7-like, JhI-21, CG34164, Best1, Pax, CG13085, Alp12,
ems, THADA, Cpr64Ac, CG43051, CG4259, Gpo1, wech, bun, kay, ro, T48, Thor, CG6656, mor, Hel89B, Sfp26Ad, Gpdh1, unc-5, CG11629, CG8306, mam, caps, CG15706, CG12502, pnr,
Tm1, dve, Pgk, Bacc, Rgk1, tara, scyl, nrv1, for, ITP, jim, GLS, CG12896, wit, pnt, osa, dsx, zormin, Gr59d, Gr59c, KP78b, KP78a, Lac, mRpL48, drm,
Cyp309a1, MFS10, Treh, Tret1-1, M7BP, chic, NFAT, Ssdp, CG7985, Hipk, Cypl, CG14692, AdamTS-A, CG9932, larp, zfh1, E(spl)m3-HLH, CG15399, Pdp1, Nepl4, CG32816, Pdk1, Fkbp14, CG33689, CG33688,
nemy, CG32264, udd, Eip75B, Cul4, Tpst, CG46311, RhoL, CG13907, mtTFB1, Tet, Ccdc56, CG11658, cad, CycH, CG7407, CG12768, Rtnl1, bcd, Naprt, Mbs, Fam92, Galphai, foxo, clu,
SNF4Agamma, Dif, by, CG10365, Alp10, lace, Snoo, Gadd45, Cyt-b5-r, CG17928, Trl, tun, SLC5A11, PRL-1, CG8419, CG8249, CG46309, Gdap2, Muc26B, gish, Pc, Hr3, CG46321, kl-5, CG6126,
CG31287, Men, E23, opa, tsh, CG32115, CG31145, dbr, Idgf3, Fmr1, htk, HmgD, eloF, Vti1b, Vha100-2, Su(var)2-10, Der-1, CG13003, CG12986, cwo, RhoGAP18B, CG42329, trx, sp3, MP1,
CG42597, Galphaf, RabGGTa, firl, SK, CG31928, salr, FER, E5, CG31909, vas, trh, tai, solo, TfIIS, CrebA, inv, Ste12DOR, Eip74EF, mrt, Cad86C, eIF4E1, CG18545, Rh5, CG7231,
CG31522, moody, CycE, sima, lbe, Toll-7, Ptx1, CG8545, spz, Plp, CG5707, fbp, Sap-r, neur, emc, His4:CG33909, His4:CG33905, His4:CG33903, His4:CG33901, His4:CG33889, His4:CG33887, His4:CG33885, His4:CG33883, His4:CG31611, His3:CG33866,
His3:CG33863, His3:CG33860, His3:CG33857, His3:CG33854, His3:CG33851, His3:CG33848, His3:CG33845, His3:CG33842, His3:CG33839, His3:CG33836, His3:CG33833, His3:CG33815, His3:CG33812, His3:CG33809, His3:CG33806, His3:CG33803, His3:CG31613, GramD1B, CG33640, CG46395, L, Larp4B, spir, Npc2b, Nadk1a,
Sumo, Dad, whd, pan, CG10660, CG32369, cu, Trf2, GstS1, CG14273, AIF, Obp99b, CG46302, CG40439, shep, CG42857, CG9331, CG11883, Spf30, tal-AA, tal-3A, tal-2A, tal-1A, soti, mRpL30,
Wdr62, TER94, Psc, CG9988, CG10011, CG31729, RpL3, CG6693, CG6073, CG3358, Act5C, ppk21, msi, caup, alpha-Est10, Tim17b1, Mpcp2, H15, Fatp3, CG6171, CG43246, CG15517, CG13306, CG31038, fray,
CG7785, CG9316, tna, Oatp74D, CG6333, Nt5b, trbl, tin, Tsp42Ea, Mettl3, KrT95D, Dscam1, CG6424, CG46315, CG30159, Tim23, Tlk, Paip2, CG6966, Mes2, Galphaq, CG45086, simj, EcR, ctrip,
Muc30E, cora, trbd, sick, klar, dmt, beat-IIIc, Traf4, Socs36E, Dr, CG9269, CG8927, CG33465, CG17681, ASPP, Su(z)2, CG43693, lolal, ci, omd, flfl, cact, Naam, Hr39, Gale,
sr, mlt, mid, bab2, NLaz, Mtpalpha, Meltrin, MCU, CG42258, CG33307, Lk6, cher, Pomp, Orc4, CG31406, CG12849, Cdc23, CG31683, CG18858, skd, raw, Nubpl, mirr, hth, CG42810,
CG33453, CG32301, CG31886, Rdh1, yellow-f, spi, rhea, Mkp3, nolo, Ppa, crp, sgg, dome, Vm32E, Vha55, Ubqn, Tep2, Snx3, Sema5c, LysB, Jasper, IntS6, GILT3, Rtel1, CG34345,
CG31809, CG30380, CG30379, CG15528, CG13334, CG13077, cta, tio, CG31949, CG10887, ss, mfas, lms, jp, gudu, fz2, capu, Teh1, Rca1, Nelf-A, GstD11, Fkbp59, Fer3, Eip63E, CG5149,
CG43204, CG42680, CG3337, CG33090, CG32939, CG18542, CG13430, CG12115, CG12057, CG11334, CG11333, CG10035, BubR1, BORCS7, Arc2, Aps, par-1, Secp43, ND-B8, Mapmodulin, LanA, betaTub97EF, MESK4, EMC2B, CG31274,
mtgo, Fer2LCH, Dhit, sgl, pico, Vps16A, TrpRS, Nup205, Kdm2, mthl10, Tep4, CG7900, CG45218, toy, ogre, nxf4, grh, dnc, cnc, abd-A, Ziz, Ste:CG33247, Ste:CG33237, Scr, Rala,
RFeSP, Or71a, Obp28a, NAT1, Dlg5, CG7049, CG4970, CG30283, CG13252, CG10232, Btk, fs(1)h, eca, ced-6, CG7945, CG33986, Ste:CG33243, Ste:CG33239, Diap1, CG8677, pkaap, Abl, squ, grp, Trx2,
Sirup, CG7227, rut, ey, Ste:CG33246, PlexB, Paics, PAN3, CG32486, MFS14, Frl, CHES-1-like, CG13484, shn, naz, mew, lab, knrl, chrb, brk, blot, Spn28Db, SoxN, Snp, Set2,
Pgant4, N, Fuca, Dpit47, CG9018, CG43844, CG32117, CG1998, CG15742, CG13501, CG13124, CG12520, CG11714, Adf1, ACXD, sty, alt, CG7655, dac, CG14762, Usp5, BtbVII, heix, egr, CG17328,
Adss, kuk, Keap1, CG31674, Acsl, Tollo, CG33474, CG11825, CG10165, vg, tow, snRNP-U1-C, snRNP-U1-70K, rib, ref(2)P, jing, gukh, grk, edl, bol, Unc-115a, Ugt35A1, Tg, Su(fu), RhoGEF3,
RhoGAP100F, Pi3K68D, LeuRS, Fib, FeCH, Cyp6a14, Cad96Ca, CG9458, CG5597, CG3748, CG31689, CG31493, CG31347, CG3085, CG2747, CG17944, CG13654, Arp1, 18w, 14-3-3zeta, ATP8B, dl, Sin3A, Pka-R2, CG12128,
Cyp6a17, CG5953, toc, step, mIF2, CG5886, CG14545, RanBPM, capt, Tango14, His3:CG33830, His3:CG33827, His3:CG33824, His3:CG33821, His3:CG33818, CG6006, wun2, wun, stc, sktl, sd, p53, grn, en, a,
Uba1, Ptp99A, Oli, NUCB1, Hex-A, Ets97D, Cnx99A, Chchd3, Lamtor2, CG4496, CG42709, CG34033, CG31279, CG30120, tei, CG1648, CG1607, aqz, RnpS1, Cyp6a9, Cyp6a20, ABCD, CG9399, CG42507, CG10527,
sqd, red, CG31798, tx, nrv2, nej, gpp, dre4, dlt, dally, chn, alpha-Spec, alph, ZnT41F, Vha68-2, Syn2, Shrm, Sgs3, Rubicon, Polr3B, QIL1, Pits, PDZ-GEF, Idh, Gp150,
Exn, Dsp1, PolI, Cdc37, CG9921, CG7512, CG7408, CG46385, CG4390, CG43191, CG4238, CG31688, CG31687, CG31122, CG31076, CG31075, CG31041, CG14252, CG13096, CG12730, BTBD9, Atg8a, Adgf-A2, Adgf-A, 128up,
alien, ImpL2, CG46460, CG18661, nod, bug, Ugt316A1, Sfxn2, Rho1, Lasp, Diap2, Dab, CG8414, CG43954, CG11815, acs, sta, inc, aux, MEP-1, Cortactin, AnxB9, bchs, E2f1, CG42327,
AGO1, spict, Prx6b, CG5776, AMPdeam, mfrn, bip1, Pcyt1, Gp93, CG9171, CG32313, Spn, RpL5, CG17490, Atg1, tau, svp, stv, spirit, smg, scny, sbb, rho, r-l, pyd,
mEFTs, lbl, hwt, fab1, esg, dmrt93B, cib, Vha16-1, Top2, Spn42De, RpS11, Regnase-1, Rac2, Nnf1a, Myo31DF, Mekk1, HnRNP-K, GEFmeso, Dhc36C, CG9663, CG6094, CG6005, CG5455, CG5087, CG42697,
CG34054, CG33981, CG3164, CG30428, CG2246, CG17760, CG17717, aus, CG14502, CG14286, CG13044, CG12065, Pcif1, CG10026, 4E-T, mib1, Lnk, wac, roh, eIF2Bdelta, drongo, Sfxn1-3, DIP2, CG30414, rdx,
Marf1, Spf45, Pino, PheRS-m, CG31612, yrt, vvl, stwl, ssp3, otp, nuf, jdp, hdly, ex, dnr1, brat, bnl, ash2, arr, Wee1, Trpm, TAF1B, Srrm234, Snx27, Ser,
RpS10a, RhoGAP93B, PH4alphaEFB, Oseg5, Or88a, Nipped-A, Mur2B, Invadolysin, Idgf6, Hacd2, Gyg, Drp1, Cul3, CG9003, CG7974, CG7841, CG6465, CG5674, CG44245, CG42662, CG3919, CG34228, CG18622, CG17746, CG15531,
CG12402, CG11788, CG10444, AOX3, Pdi, Ehbp1, CG5151, robo2, mthl3, grsm, Tsp96F, SppL, Spc25, Elp6, msn, RpL8, Nedd4, Gnf1, Dic1, mmy, imd, emp, aop, Gycalpha99B, Dp1,
CG7582, CG3829, Orp8, CG33272, pns, myo, mrj, CG6154, CG12091, Ald1, vri, bin3, CG2201, wb, twit, smash, shv, pdm3, pdgy, lectin-22C, ec, dnt, cv-d, crq, UQCR-Q
